microRNA set: AAUCUCA
Species: Mus musculus
Database: miEAA, miRBase Seed family mature

microRNAs (1):
- mmu-miR-216a-5p
